microRNA set: GO0019855 calcium channel inhibitor activity
Species: Homo sapiens
Database: miEAA, miRWalk GO mature

microRNAs (10):
- hsa-let-7b-5p
- hsa-miR-122-5p
- hsa-miR-155-5p
- hsa-miR-16-5p
- hsa-miR-181a-5p
- hsa-miR-193b-3p
- hsa-miR-197-3p
- hsa-miR-375-3p
- hsa-miR-615-3p
- hsa-miR-877-5p
